# syncope

Organism: Homo sapiens
Source: Harmonizome dataset GWASdb SNP-Phenotype Associations
Set type: phenotype
Association: gene-phenotype associations by manual GWAS curation
Measurement: genetic association by data aggregation from genome-wide association and other genetic association studies

Syncope refers to a generalized weakness of muscles with loss of postural tone, inability to stand upright, and loss of consciousness. Once the patient is in a horizontal position, blood flow to the brain is no longer hindered by gravitation and consciousness is regained. Unconsciousness usually lasts for seconds to minutes. Headache and drowsiness (which usually follow seizures) do not follow a syncopal attack. Syncope results from a sudden impairment of brain metabolism usually due to a reduction in cerebral blood flow. (Human Phenotype Ontology, HP_0001279)

Genes (44):
- HBB (hemoglobin subunit beta)
- OR51F1 (olfactory receptor family 51 subfamily F member 1)
- OR51B5 (olfactory receptor family 51 subfamily B member 5)
- ABO (ABO, alpha 1-3-N-acetylgalactosaminyltransferase and alpha 1-3-galactosyltransferase)
- ATP2B4 (ATPase plasma membrane Ca2+ transporting 4)
- CDH13 (cadherin 13)
- POMGNT2 (protein O-linked mannose N-acetylglucosaminyltransferase 2 (beta 1,4-))
- ZNF804A (zinc finger protein 804A)
- DDC (dopa decarboxylase)
- NR1I2 (nuclear receptor subfamily 1 group I member 2)
- OR51E2 (olfactory receptor family 51 subfamily E member 2)
- MAST2 (microtubule associated serine/threonine kinase 2)
- DIS3L2 (DIS3 like 3'-5' exoribonuclease 2)
- SLC24A3 (solute carrier family 24 member 3)
- PLXNA4 (plexin A4)
- MTHFD1L (methylenetetrahydrofolate dehydrogenase (NADP+ dependent) 1 like)
- CNNM1 (cyclin and CBS domain divalent metal cation transport mediator 1)
- PLEKHA6 (pleckstrin homology domain containing A6)
- PRKN (parkin RBR E3 ubiquitin protein ligase)
- FAM53B (family with sequence similarity 53 member B)
- CIAPIN1 (cytokine induced apoptosis inhibitor 1)
- MAML2 (mastermind like transcriptional coactivator 2)
- STON2 (stonin 2)
- WWOX (WW domain containing oxidoreductase)
- MEIS1 (Meis homeobox 1)
- MTMR10 (myotubularin related protein 10)
- HNMT (histamine N-methyltransferase)
- POLR2C (RNA polymerase II subunit C)
- TSHZ2 (teashirt zinc finger homeobox 2)
- STAC (SH3 and cysteine rich domain)
- HNRNPUL1 (heterogeneous nuclear ribonucleoprotein U like 1)
- OR13D1 (olfactory receptor family 13 subfamily D member 1)
- CHST11 (carbohydrate sulfotransferase 11)
- GABRG3 (gamma-aminobutyric acid type A receptor subunit gamma3)
- LRRTM4 (leucine rich repeat transmembrane neuronal 4)
- LOC648987
- RYR2 (ryanodine receptor 2)
- ZNF329 (zinc finger protein 329)
- HIVEP3 (HIVEP zinc finger 3)
- OPCML (opioid binding protein/cell adhesion molecule like)
- LOC400927
- LINC01587 (long independently transcribed non-coding RNA 1587)
- DCLK1 (doublecortin like kinase 1)
- DEPTOR (DEP domain containing MTOR interacting protein)

Link: http://jjwanglab.org/gwasdb/gwasdb2/gwasdb2/go_trait/HP:0001279
